Organism: Homo sapiens
Source: ChEA3, ARCHS4 co-expression library
Content: the 300 genes whose expression follows the factor's most closely across public RNA-seq samples

Co-expressed genes (300):
TLE5, TMEM259, BTBD2, PPP1R12C, CIC, ABHD17A, TAOK2, GNB2, PPP1R9B, SBF1, SKI, WDTC1, GNAI2, SNRNP70, NUCB1, MAPK8IP3, LRP10, MINK1, PIP5K1C, AKT1, CSNK1G2, LMF2, LENG8, ACAP3, GRINA,
ANAPC2, SH3GLB2, SUN2, FBRS, ATXN7L3, ZNF865, TBC1D9B, PNPLA2, GRK2, INPPL1, MLLT1, MIB2, ADD1, SDF4, ATN1, PKN1, CD81, ZBTB7B, PLEKHM2, OGFR, ZC3H7B, TRIM8, CHPF2, PLXNB2, DNAJB2,
RXRA, PRKACA, MAP7D1, ULK1, ZNF358, CENPB, DNM2, UPF1, DGCR2, ZDHHC8, TNK2, NELFB, MAP2K2, SLC38A10, SH3BP5L, PACS1, PNPLA6, STK11, ZSWIM8, TFE3, CLCN7, DNAJC5, MAP3K11, SCAF1, CAPNS1,
EML3, PITPNM1, INTS1, PGAP6, SBNO2, LZTS2, FBRSL1, ITPK1, GAK, ZMIZ2, ZER1, RAB5C, DGKZ, DAB2IP, CTDSP1, PCNX3, VPS51, NOP53, ATP6V0C, SGSM2, CORO1B, SLC2A4RG, PRR12, LRP3, MLLT6,
ERF, RAB1B, REXO1, SORBS3, PKD1, TNRC18, TOM1L2, RNF187, CTDNEP1, TNS2, PRKCSH, ARFGAP1, ZYX, PKD1P1, MGAT4B, MARK2, MED25, WDR81, CHD3, PPP6R1, BAG6, PBX2, LAMB2, ERGIC1, MOGS,
ARAP1, ARHGEF1, LTBP3, NDST1, FAM53B, GAA, CDC42BPB, INF2, SCYL1, NEURL4, HDAC7, DVL1, ARHGDIA, GNB1, APH1A, PTPN23, MTSS2, INO80E, SEPTIN9, IRF2BP1, RAB35, PTPA, GSK3A, ZBTB4, PHC2,
KIFC2, EFHD2, HDAC5, RAB11B, TSC2, TYK2, CSNK1D, KLF13, OSBPL5, NFIX, PFKL, GIT1, NPEPL1, ANXA6, TSPAN9, DGKQ, CAMTA2, ADGRA2, CLASRP, ZNF512B, EVI5L, CBX7, HDAC10, MYO9B, IQSEC1,
MAP3K3, TLN1, RGL2, STAT6, SSBP4, GIGYF1, RFNG, PBXIP1, PIK3R2, CLSTN1, ENGASE, CNOT12, SLC12A4, ARHGEF17, CDIPT, UBXN6, NCOR2, CSK, PARP10, DAPK3, TMEM184B, KIAA2013, YPEL3, KDM5C, PACS2,
UBALD1, EHBP1L1, STRN4, ZFAND3, MAN2C1, SH3GL1, TRAF7, CTIF, PLXND1, RPS6KA4, NHERF2, FBXL19, CAPN15, CEP170B, DCAF15, PIEZO1, U2AF2, WIZ, GIPC1, PTOV1, MVP, CHMP4B, TNFRSF1A, SIPA1, RAB11FIP3,
AP2A1, LEMD2, FAM193B, RAB43, LDB1, ZBTB22, KLF16, MBOAT7, GNA11, TIMP2, RARA, AP1B1, ARHGEF18, LRP1, BCL9L, ARHGAP4, TGFB1, TUBGCP6, LASP1, TSC22D4, LRCH4, PLCG1, MAPKAPK2, CPSF1, TBC1D2B,
MAZ, REPIN1, TCIRG1, RAPGEF1, MYO1C, NADK, MYO15B, CALCOCO1, ANXA11, CD151, PLPPR2, ZNF598, AKT1S1, NBL1, RALGDS, PRRC2B, NFE2L1, SCRIB, ARF3, PRRC2A, GRK6, USP19, SART1, MEF2D, EEF2,
MYH9, NISCH, CIRBP, NBEAL2, EPN1, RHOB, RXRB, GTPBP6, IMPDH1, FBXW5, LAMP1, ABCA7, CLPTM1, KMT2B, ARHGEF2, MEGF8, PPP6R2, PPDPF, TMEM94, MPRIP, TEPSIN, ACADVL, MRC2, BOK, NACC2

Transcription factor: MXD4 (MAX dimerization protein 4)
